# KAT8 (lysine acetyltransferase 8) (part 3 of 3)

Organism: Homo sapiens
Source: TFLink, small- and large-scale evidence

Targets, continued:
OPA3, SCNN1D, NOM1, RPS3, POLD4, PDCD6, TUBGCP5, TNFSF14, TSNAXIP1, RAD51C, TPRA1, SPACA6, DAD1, EFNB2, CPS1, LYPLA2, NMD3, ZNFX1, DNAJC3, TACC3, DNAJC2, IRAK4, PSMD12, RBM34, DDX60L,
RBM4, TIMM29, DDX52, FKBP4, UBXN2A, FAM91A1, TTBK1, FTCD, MTCH2, PLK3, PPM1N, SLC12A2, GLG1, SGO1, EIF3G, POLDIP2, SNAPC5, LCN10, ZNF549, EPRS1, EXO1, MED11, PCDHB16, SNRNP35, WDR5,
GTF2B, TNFAIP2, WDR46, AK4, RBM12, ARIH1, ATP6AP1L, DCUN1D2, GLIS2, SVIL, KPNB1, OAZ1, TTYH1, ADGRB3, CILK1, WDR35, CEP95, RAD17, CNBD2, RHOA, FN3KRP, HDDC3, DNASE2, FRMD4B, CARMIL1,
PLIN4, KLF3, FBXO32, FKBP2, TLCD5, BLZF1, MRPS6, SOCS4, PPP2R5E, VDAC2, DECR1, RBIS, TMEM63B, QTMAN, LCOR, RPAP3, ZNF14, TMCC3, MICU1, ZNF106, NXN, GLB1L, NBEAL1, MYBL2, BLOC1S4,
CCL15, FCHSD1, OSBPL6, MTIF3, MAGOHB, NALF2, RPS4X, CLASP1, PIEZO2, WNK1, GSDMD, GHRHR, RAB6A, RTN4IP1, GRB2, WDR6, NOL6, NOMO2, DYNLT4, PPIL4, PCK1, AQP10, TAF12, SCYL1, TMX3,
PIN1, CEP290, BRD3, THOC1, MPZL1, YAP1, DNAJC7, SMAD5, KIF23, NUDT22, ATP11B, LTBP4, RTN4, DHX9, PLEKHF2, AHSG, FKBP14, BMERB1, PSMG4, COXFA4L3, HACE1, COX7A2, SAFB2, SYT11, TMEM50B,
C1orf122, LMNA, PAM16, SMIM5, TTC6, CAMK2D, ARHGAP24, BBS2, KXD1, COX8A, CBX1, SLC39A13, TMEM64, NGLY1, POLM, ZC3H12A, INPP5A, PLPPR2, ITM2C, BAG5, PEF1, KIZ, TIMM50, PROCA1, LACTB2,
H2BC3, MTA3, EIF3E, C5, MDH1, EEF1AKMT2, ARL6IP5, ITFG2, PRDM10, XRCC2, MPIG6B, VPS4B, USP47, IMPDH2, LCORL, YARS1, VRK2, FNIP1, PLEKHA8, HDAC11, MAN2B1, DCTN6, CDC25A, CCDC25, ZNF517,
MAP3K2, TOR1AIP2, ENPP1, PDCD6IP, MGA, SLC51B, USP18, OGA, PCSK1, TUBGCP3, BCR, ERG28, DLG4, RANBP3, USP37, TBX4, CDK4, SH3GLB1, EFHD1, E2F1, DENND6A, PDLIM7, DCTN3, COX7C, KAT8,
ANKRD13C, DEF6, NCOA2, MDM2, RILP, UNC13A, KBTBD6, FAM216A, UBA7, EFNA3, TBC1D23, LRP12, PLCG1, THTPA, PPP1R21, SLC31A2, ARHGEF7, DLG5, TFB1M, LDLR, USP21, XRRA1, FAAH2, MOB3A, KLHL28,
FBXO2, CHRNB1, CSF3R, AP5M1, POLR2M, EEF1E1-BLOC1S5, ZNF322, DBF4B, RRP1B, EIF4H, RNF215, GFOD2, SLC4A1AP, HIPK1, ELL2, CALM1, OS9, PSRC1, FER, TOP3A, TMEM45A, SLC3A2, CASP2, FASTK, CCDC59,
DUSP28, TTC8, CRELD2, R3HCC1, CDK5R1, CXCL12, BROX, GABRE, BCL2L13, RRAGB, ST6GAL1, PTDSS2, BCKDHA, PCF11, MEMO1, SUOX, GDF5, CASTOR1, PAN3, GOLGA3, LRRIQ1, OCRL, SCML1, RPUSD4, WDR43,
DGUOK, TIMM22, SUMO2, STRADA, MYO5C, CFDP1, FAN1, ZWINT, ZNF519, RTL9, ACSL3, NME1, PGBD4, TSSK6, CHD8, STRAP, SMIM7, NHP2, HMGN1, ZNF567, NAA30, CNTD1, NECAP2, MICAL3, SLC12A1,
PLEKHH3, PRLHR, TTC16, THAP2, IGFLR1, TRIM65, DNAL4, YOD1, CLIP1, PAICS, DUSP19, DNLZ, CTPS1, VMAC, GAPVD1, PRKDC, MPG, RAB5C, FBXO21, ABCF3, NOA1, VPS29, IDH3A, ZNF585B, TOM1L2,
TTC27, ZKSCAN3, VMA12, SH3BP4, CFL1, CENPW, USP2, NBR1, ZNF778, ANKRD34A, TYW2, PRKCH, IDH1, GUF1, PCSK7, P2RX6, SH2D4A, EMILIN2, UBE2Q1, CEP112, BOLA1, GNB2, ZNF440, LPIN3, SH3TC1,
MADCAM1, CATSPERD, ARMC9, MCCC2, APOBEC3F, TOR3A, CMPK1, SLC7A7, CAPS2, TMEM68, MSTO1, TM9SF2, GDAP2, EEF2K, TBC1D8B, PCIF1, TEX48, SERPINA10, TMX2, SETD6, KHNYN, NUDCD1, SPATS2, FLAD1, FRAT2,
ZNF282, ARL13B, SNX14, CARF, ELK3, CFAP36, NOMO1, CCDC12, C7orf25, USP20, COQ4, PPEF1, PIGV, EIF3D, ATRN, ZSWIM8, SMG6, SEPTIN1, PHF3, C8B, PNRC1, TMEM165, SLC35E2B, ZSWIM4, PAXBP1,
OGFOD1, SSR1, MAT1A, CLPTM1L, CCDC102B, ARF6, VPS28, PLEKHG4, GPN2, ZNF790, NRP1, EMSY, USP9X, INPP5K, ODAD3, ZNF266, ADPRHL1, CCDC174, CIAO1, KHSRP, ANKRD1, RABGAP1L, TYW3, CSHL1, FLYWCH2,
RPL12, TM2D3, B3GNT3, LGALS8, C1GALT1C1L, DDX24, ZNF620, EBAG9, SENP5, SC5D, CXXC5, GOLGA2, RBBP6, CMC1, ZNF669, MUS81, PIK3R3, GRM1, NKIRAS1, PIAS1, EXOSC8, ZNF638, ATG10, ITPR1, NUDC,
AHCTF1, TPM3, IGHMBP2, PRSS27, MLEC, CLIC1, LRBA, PASK, PPP1R11, ATP13A2, AOC2, RPL21, KCNAB2, PRNP, ZNF800, GABBR1, CARS1, TMEM41B, PABPN1, BORCS7, FADS2, GCAT, NSMCE3, POU2F2, MED17,
ARPIN, SUPT6H, CIAO3, UPRT, BLTP1, PPFIA3, NACA, TRMT10C, ELP2, PMFBP1, PCSK6, HNRNPD, PTPN1, RCHY1, UBE2E3, TMEM131, CD8A, ELAC2, RPS6KB2, RPS27, MMP15, CALM3, EEPD1, PARG, RRM1,
PDZD7, GAS2, CD40, JRKL, FAH, DCTN1, RPIA, DRC3, NABP2, ITIH4, GPKOW, ASTE1, SLC36A1, TMEM140, SAC3D1, MRPS25, CPED1, UBE2G1, TDRD7, ITPK1, PPME1, SRRD, REV1, AFDN, MPZ,
MFSD6, TNFSF12, SAPCD2, CLU, SLC22A16, BRD4, INKA2, TKT, CCDC63, DDX50, CTH, NOP58, LSM14A, NIPSNAP3B, SHANK2, STXBP1, CSNK1G1, COX15, TTC33, PINK1, RALGDS, FIS1, EIF5, TRMT10B, COG6,
DCTD, METAP2, C6orf120, INO80C, SMIM8, PLA2G4C, UBE2L3, SAXO1, GPATCH3, MRPS24, SMC5, BRCA1, ZNF714, ZBTB43, TMEM181, ZDHHC3, TMEM258, SLC71A3P, ZNF232, KRI1, LSM4, ZNF235, PARN, SEMA3G, TIGD4,
FAM81A, HRH3, CCNL1, TAF10, NOLC1, DEAF1, ANO10, SEZ6, TPI1, DROSHA, SRSF6, BRAP, ZCCHC10, NEO1, DCAF15, SUZ12, TMEM38A, EEF1AKMT3, WRAP73, POLR1C, AKAP11, EMC4, ACOT1, BET1, GDAP1,
MRPL22, TSHZ1, GNAI2, RGS19, CDC42EP4, SLC25A19, FDX1, AP1S2, CDC42SE1, EIF2S1, LRRC42, ZNF526, PQBP1, SCRN3, ABCC2, ZNF584, NCBP3, LRRFIP2, MCUB, CDNF, GPR176, PRKAB1, RPL23, TCAF2C, RPN2,
AMFR, BCO2, DHPS, KPNA4, DISP3, C16orf95, SLC6A12, DLG2, TRIO, HCCS, RGS14, LYPLAL1, IFITM2, VILL, DVL1, SNX11, IL17RB, WARS2, UCHL5, EFCAB12, UBE3D, JDP2, MOGAT2, LOC441493, RBBP8,
RRP15, RTBDN, SKIDA1, PPM1J, BZW2, POLR1H, IGLV6-57, VHL, MTO1, POGZ, DEPDC5, ZNF461, RAD23A, ASTL, SPRYD4, SH3YL1, MRPL48, SERINC3, ASAH1, ZNF250, NUCB1, PLCG2, DDX27, FBXO5, SARAF,
GATD3, VAC14, HMGA1, CHRNB2, RAPGEF6, KIAA1958, POLR3B, ITSN2, XPNPEP3, BFSP1, ATG5, PYURF, RAP2B, C19orf73, SERPINI1, NFYB, SLC25A53, DTX3L, ALDH3A2, PSMA2, C11orf98, CZIB, CFAP96, NAE1, ZNF829,
LSM7, ZNF668, LIMA1, NR4A1, BLOC1S5, PTGR3, DIMT1, MARCHF3, AUNIP, SLC6A6, CYBC1, ZNF574, H2BC15, PCBP2, XPOT, SIX4, LAP3, FBN3, CCAR2, AJUBA, ACTR3, DDHD1, ARMC6, LEFTY1, GNL2,
DNAAF8, LONP2, KIF20A, EBF4, FLOT1, SEPTIN8, MXD1, EVA1B, ARHGAP26, ZNF875, SERTAD1, CASC3, GTF3C2, UBR1, EPC1, EIF2S3, ABLIM1, GTF3C6, ANP32B, ARHGAP25, SRPK1, ZNG1E, TXNRD1, CIRSR, TMEM39A,
DCLRE1A, UVRAG, USP15, OSBPL8, RAB3GAP1, WDCP, MSH5, SDHC, MIF4GD, RAMAC, IFT88, CCNC, TMEM167B, CCDC159, KRAS, FGGY, GEMIN2, BUD31, IFT25, ICE2, OSGEPL1, MTCH1, UCHL3, SLC9A6, RPL28,
BICDL1, ING2, RRP12, SYAP1, CNNM3, NAA35, PDE8A, SPRED1, ARHGEF18, BTN3A3, RNF113A, ZNF653, RBAK, GPSM3, REXO1, PXK, RERE, SCAF11, RNFT2, ARPC4-TTLL3, NCAPD3, SLC12A4, DYNC2I1, SYNM, YTHDF3,
CPNE2, CEP250, MDM4, PLIN5, SLC30A1, ETHE1, ING3, TLCD1, IVD, CPNE1, UBAP2, SNX25, KRABD2, SLC5A6, IKZF5, RSF1, CKLF, IREB2, SS18L2, RPS6KB1, KLHL20, NUDCD3, PTOV1, LATS1, COA4,
H2BC5, FZD9, HDAC2, ZFP62, FAM204A, SFT2D2, IQCH, IPO7, CBX8, APOC4, RELA, ANP32E, DCLRE1C, ART5, ATP13A1, WSB2, CEP104, TULP4, CCDC138, AHNAK, C6orf89, VARS1, FIGN, MOSPD1, ZFHX3,
PCGF6, SLC34A3, NUDT21, PTRH1, MAPK1IP1L, VWC2L, SLC25A5, PRH1, MICAL2, PTTG1IP, NUDT3, ETNK1, TAF3, ZNF564, SOX7, RECQL5, GTF2H4, NOL4L, BMAL1, PGAM1, VPS33B, ZNF658, SNX29, NIBAN3, TMEM266,
CEP70, COA6, PHKG2, CARINH, COX4I1, ZNF827, ATP1A1, COMT, RPL13A, UNC79, ZNF180, PFDN6, TAF6L, UEVLD, TRIP13, PIP5K1C, NAPA, EEF1B2, NFXL1, BRME1, SEC11A, PARP4, ARPC4, NOP14, SHC2,
CHCHD1, ITPKA, G3BP1, LRRC58, TRAPPC2B, PML, ANKRD24, GVQW3, RHBDD1, VPS37B, RAB11FIP1, PET100, SDK1, SENP3, PALB2, MCOLN1, SELENOT, ZDHHC17, AP3S2, EIF1B, NLN, FRMD6, WNT10A, MRPL18, ELP3,
CHMP2A, ADA, ADPGK, FAAP100, SWI5, PALM, MEF2A, RPS16, SLC11A2, POM121, FTL, EDEM1, ESRRA, SMPD3, CFAP263, GGCX, SEC31A, SNAP23, AMDHD2, DDX19B, SMIM13, LIG3, MRPS18A, ADIPOR2, STX8,
ILF3, NFKBID, HCN3, PIDD1, ISCU, ZNF791, CACNB1, RBAK-RBAKDN, EXOSC10, PDK4, C8orf44, SIX5, KLHL8, C12orf60, ELOB, MRPL55, FOXK2, LSAMP, CNIH4, SUGCT, DCAF12, GSTO2, MRM2, TMEM254, ID2,
MBNL2, METTL25, ZFPL1, ZNF484, HGS, RNF181, TOPBP1, VRK3, PNISR, DCUN1D5, PHGDH, SPIN2B, SLC25A45, HGH1, TMEM242, NPLOC4, PAK4, ACTL6B, SEC61G, GPS1, RPRD1A, ZNF654, PCGF1, LMAN1, POR,
ZNF766, ZNF384, GPT, UHRF2, TBC1D1, TRIM33, EZR, WDR59, SH3BGRL3, PLAAT5, BUB3, HTD2, ZFP14, ATPAF1, DKC1, PCNA, ERMAP, RAF1, POLR3C, RACGAP1, OBSCN-AS1, COX5A, RFX2, TBC1D15, FBXO34,
UQCC5, ZCCHC4, TOM1L1, PWWP2B, ACBD3, H3-3A, SETMAR, ZNF682, SEMA6A, HPR, PFDN1, AGBL2, SIRT6, PLOD2, NUTM1, COASY, TMEM187, NFYA, NOAZFP, ZDHHC18, PON3, ZBTB49, PPP2R2A, FBXL17, RNF216,
DONSON, BOD1, BIRC6, CCDC40, HEXIM2, PHLDA3, GLO1, COG5, PDPR, SRCAP, GON7, APAF1, IK, ANGEL1, CNNM4, DFFB, CPN2, CKS1B, STOML2, TACC1, LCLAT1, RIOK3, IFT74, SLC35A2, CABLES1,
MYO1D, PSMB10, CLNS1A, QPCTL, LZTS2, ASIC1, PPM1G, USP11, PIGQ, DENND6B, ADAP2, GNAT1, TESK2, PRDX6, GLS2, LUC7L3, SPATA4, TRIM11, LRRC28, PHF20, ZNF71, CALR3, NLRP1, ZMYND8, SMDT1,
PPIP5K2, SLC35B4, CPLX2, MYBL1, SLC68A1, FANCE, STEAP1B, ATIC, IFITM3, PRMT6, GPS2, FERMT2, SLC39A3, NPHP1, DBR1, MEIS2, RPL17, BICD1, CCDC57, TXNDC12, SDHB, HSF1, UBP1, GLYCTK, CTU1,
CHAF1B, SCAMP4, ZNF334, WDR11, ATF2, TRIM15, C17orf113, PPP1R15A, HERC3, RSPH14, SDCCAG8, AKR7A2, DDX10, DRC4, CDK13, ZNF285, KANTR, FAM219B, JUP, ZFP90, UGGT1, RAB32, ZC2HC1C, SH3PXD2A, SLC33A2,
EDF1, ACSM3, DOK4, TNFAIP3, INTS5, GALNT4, PTP4A2, NCAPH, ALKBH1, ZNF439, ZNF563, PDE11A, PIGL, RPH3AL, GNS, EPS15L1, EYA3, BHLHE40, CNST, SRPRA, EFCAB11, SNF8, RXYLT1, GNAL, NBAS,
MRPS27, NAT8, EIF1AD, TTC23, NDEL1, TRAPPC6A, MON1A, B4GALT5, SSU72, GOLGA4, METAP1D, FAM241A, ZBED5, NEK9, GALNT2, ATF7-NPFF, DTD1, LAMP1, RNF207, TMEM120A, EIF4EBP2, SHOC2, WASHC2C, SIPA1L3, CARD10,
CXCL8, FKSG59, KCNJ4, ANXA2R, DCAF16, EIF4A2, PRR3, ICAM1, NEMP2, USP12, KCTD6, PIGW, DMKN, CRYZL1, QDPR, UQCRC1, RAD9B, TMEM268, RPS6KA3, AP1M1, SERTAD2, CCDC146, EIF3B, PTBP2, APOC2,
TMEM245, USP8, SUPT3H, FOXO1, RCC1L, HPS5, TELO2, PHYKPL, POLQ, TATDN2, METTL2B, ATP5MF-PTCD1, SERPINA6, CFAP298-TCP10L, SAAL1, DTX4, GPER1, GRN, NME6, PSMC4, TIPARP, RBM8A, CALU, UBL3, GPR137,
HIRA, LFNG, YWHAZ, SRP14, CSNK1E, CNBP, EXTL1, DNAJA2, TTLL13, PDCD2L, CUL5, SMPD1, SMPD2, LHX9, ROBO3, NR2F1, ESYT2, TRABD2A, SGK2, MRM3, DNAAF4, ATF1, RHBDD3, MOCS1, ERC1,
ATF3, DIP2C-AS1, SEL1L, ARFGAP3, SLC16A13, ZNF324, FBF1, CPSF2, FBXL20, NDUFA11, DHCR7, C2orf68, YAE1, ATP5PB, COMMD1, IFT46, INTU, METTL17, ZNF792, EOGT, TRAF7, PARL, NAT9, SPTBN4, PSMC3,
NDRG3, EXOSC4, PIERCE2, TM2D1, MAB21L3, VMA22, STAM2, BAMBI, CSNK1G3, BRIX1, RNF144B, KPNA2, ILKAP, FASTKD5, HPS1, PSORS1C1, TAOK3, ZFR2, COL9A2, CATSPER1, DBNL, DAXX, IFIH1, SOAT1, PLOD1,
SMPD4, ZNF821, SATB2, UBXN1, KIF3B, MAZ, MAEA, SYF2, FAM3C, TRAPPC2, PYROXD1, GPX1, UTS2B, FAM229B, ABLIM2, SAMD3, POLR2D, ARFGEF2, MYDGF, ABCB8, MOK, ADCY6, TLCD3A, SANBR, TMEM232,
VSTM2A, OTUD6B, ZBTB9, CD99, LMO7, RUBCN, CST9, ERCC3, ZNF688, SLC49A4, WNT3, ATP5F1E, AMN1, CNP, ZMYM6, PGM3, TSR3, SMYD5, ZNF573, UBR2, FBXO45, NFKBIA, DEF8, ZDHHC2, ATP5F1B,
CTBP1, CHRD, ZSCAN31, CYB5R4, DCTN4, STIM2, FIRRM, TTC13, ANKS1A, DEPTOR, ABL1, CUL9, UMAD1, KHDC4, HEATR6, SLC4A2, TOP6BL, C10orf143, TMEM141, PSMA3, ZNF79, SLC38A6, TEX22, ZNF512B, ARL5B,
TFDP1, TSPYL1, RPL38, ZNF417, NDC80, HIP1, EML3, NUMA1, PHF1, POLD1, UTRN, INKA1, LTAP1, TRIM23, MPI, DPM2, SEC24C, BCS1L, CDIPT, MKS1, MXRA8, WDR5B, ZNF318, C1orf52, SETD5,
TSC22D2, EWSR1, MRPL39, SNUPN, TPD52L1, HARS1, SPAG4, TOP3B, ASMTL, BRPF1, LRRC75B, MRPS35, CXXC1, CCDC127, NAB2, HSBP1, EME2, KIN, HNMT, ALDH1L1, WDR31, ZFYVE16, AMBRA1, CCT5, SGPP1,
CASP10, RAB42, SPOCD1, NFS1, LLGL2, IGFBP1, ATP6V1H, CA2, HAL, PLA2G15, UBE4A, H2AC6, SPCS2, ACOT7, ACSF3, VPS45, RNF38, ARL6, KCTD11, ERCC6L2, CDCA4, CCDC91, TAF1B, MEIS1, FUT6,
YPEL3, USP30, UBTF, JADE1, ACO2, RSU1, ARL4A, SLC38A11, KPNA1, CCDC14, CDCA8, ZBTB8A, XRN2, HECTD3, ADPRM, GLT8D1, LMAN1L, KHDRBS1, GYG1, TENT4B, FBXO4, BAG3, TMED6, C1orf53, DNER,
IZUMO4, PFAS, TPRN, IGDCC4, SDHAF3, FDXR, ZNF248, TXNDC17, RBSN, TCF25, EXOC1, CSRP1, ZNF600, PIGT, NOL9, TEX261, ZNF594, PITX3, MED10, TJP2, EIF4E2, SEC14L1, MRPS11, UMPS, MARS2,
CCDC157, EFHC1, SHLD1, FYCO1, TMEM69, CLPTM1, EP400P1, ARSI, ZNF48, SCNN1A, CHKB, SUFU, ZFP91-CNTF, NDUFB1, PLCD3, CWC15, MAP3K6, EGLN2, LIG4, EFCAB10, CD274, SREBF1, OTUD4, HACD2, FLII,
SLC39A6, ZNF610, ITPA, NOC2L, KTI12, EP400, DBT, SRSF8, IRS1, SOCS7, NPHS1, MAU2, ST7L, ANKRD18A, PPP2CB, TSPAN3, PCDHB2, VBP1, EIPR1, METTL15, SIDT2, ZDHHC4, METAP1, WDR18, CFAP70,
PHIP, MAGED1, LY6G5C, RILPL2, METTL26, WHRN, NAGK, MTHFSD, AMDHD1, USP54, KIAA0513, GSE1, ZFAND1, ZNF226, TOMM34, CABP1, ATP5PO, APOA2, CHP1, PPOX, ISY1, RNF114, CLCN3, VASP, COA7,
DGKQ, B3GAT3, BARHL1, ATP6AP2, ANKMY2, MYH9, NOS3, STRADB, ARRDC2, CCND3, ARHGEF16, MIPEP, RNF123, BIK, ALDH1B1, TSNAX, BAG4, TAPBPL, METTL8, ZIK1, IL17RD, TSPAN17, EFL1, INTS4, POLH,
AFG1L, SNRNP40, DFFA, NLRC4, SULT6B1, CABIN1, ANPEP, TTC3, MFN2, UQCC4, WDR76, RBM38, SLC2A4RG, CTNNBL1, KRABD4, SUSD2, TMEM11, ERICH6, ZNF326, RASSF4, CAPZA2, TSLIG2, ACTR8, VPS37D, ZNF689,
DNAJC5, UTP15, IER5L, BLCAP, PLCXD2, RNASE11, UBXN8, CHAMP1, HIC1, SELL, CHTOP, FAAH, RAB11FIP4, RABGGTA, SERINC5, NSUN3, JSRP1, PEPD, PITX1, BTBD16, GLCE, DCAF1, SLC9D1, CCDC30, SPIDR,
MRPS23, ZSWIM9, MTREX, BCKDHB, DNPEP, TMEM42, NGRN, KRT8, OSGIN2, B3GNT8, BIRC5, NME7, GORAB, UBFD1, CCHCR1, USP28, ETFDH, KCNB1, CPSF1, TTC32, TEP1, QTRT1, SNX16, ZNF592, DXO,
GRAMD2B, DIP2B, TICAM1, RPL23A, GDPD5, MAP3K14, IER3IP1, DOCK4, HASPIN, INHBA, HIKESHI, MTHFD2L, THRAP3, CAPN10, YDJC, TM4SF5, PLD1, MTMR3, BLM, TRAV40, CUL4A, CISH, ITGB2, OTUD5, TMEM44,
ERI2, TM9SF1, ASB6, RPL5, FUT4, C4BPB, CLDN12, ANKRD16, POFUT2, TRAM2, MBNL3, PKD2, PEX3, CELSR1, NRIP3, LRP11, GMPPB, FERRY3, EHD1, DIABLO, NHLRC3, ATP6V1E1, PPP2CA, CYGB, PRTG,
RTKN2, SACK1G, GID4, PLCB4, PURA, ZNRF1, MBTPS2, ATXN7L3, TRIM59, AAMDC, PDCD11, DIS3L2, WIPF2, POLR3H, TMA16, SLC67A1, PAIP2, ESPL1, ZNF8, OARD1, SAXO6, MICOS13, WDR3, OXNAD1, FITM1,
TK1, BRF1, WDR62, ELF2, CXCL2, RPL32, VTN, HES6, SDF2, NGEF, ZNF697, STAT5B, GALK2, SARS1, GTPBP1, ZNF219, LAMTOR4, RALGAPB, MAPK1, ANKMY1, ATP6V1B2, EHBP1, LIPT1, BOD1L1, RDH11,
WDR25, PEX16, ZC3H15, NXPH1, PHACTR2, FDXACB1, RNF227, HTRA2, SOX18, WWP1, MARCHF5, ZNF16, IQCE, YARS2, ZNF121, ZFP30, PLRG1, TSEN54, GPX3, MVP, BRWD1, TOMM40, ZC3H13, TPRG1, FAM120B,
PRR5-ARHGAP8, GOSR2, THG1L, NCOA5, METTL27, OST4, STAG2, PODXL2, RIC8B, PCCB, PHF21A, ZNF77, ANKRD36B, SPOCK2, VWA5A, MPV17, TFE3, ENTREP3, GADD45B, SPRY1, MAFF, NOC3L, INAFM1, TIFA, KCTD10,
CHMP3, AK3, IMPACT, S100PBP, OGFOD2, DNAJB1, STAT3, TBC1D13, IPO13, ZNF391, ING5, FASTKD2, TBX10, SRSF11, RNF41, SLC22A11, NR3C2, NAGLU, FDFT1, EML6, THBS3, TBCE, NDRG4, SLC13A3, ZC3H11A,
VRK1, MTNAP1, NCMAP, BNIP2, PIK3CA, AGK, FAHD2A, MCFD2, IRF2, COPG1, ZNF491, POMGNT2, FBXO8, RPP21, ZNF692, PUM3, ABHD10, YME1L1, ZNF195, ZNF304, PGAP3, PEX5L, RAD21, SF1, SPSB2,
SNX12, LRRC45, UPF1, RAD51, ENKUR, AATF, GON4L, CIMIP2C, RPL37, FUOM, KRIT1, CHDH, SMU1, VPS35, TMEM37, DRG2, SNRNP70, SLC35F6, TTLL9, UBA3, CNKSR1, ERCC5, DBNDD2, FNBP4, NME2,
TAF1D, FASTKD3, RAD51AP1, NSMCE4A, ERGIC3, FZD1, SLC4A11, ANAPC15, FLT3LG, RAB7A, STX6, ZBTB38, MTMR14, ZNF256, ZNF786, TPGS1, MKRN2, MED6, FITM2, GGA2, DYNLT2, HSPE1, TMUB1, MRTO4, COX7B,
CD2BP2, RHBG, DEK, PSPC1, PNKP, MEF2B, SLC23A2, NUP62, IQCB1, FAM20C, ARRDC3, GABBR2, H1-0, DUSP12, PEBP1, RAD51B, ATP6V1A, VPS39, UBQLN1, NUP188, EVL, SIK3, ARL1, CBLN3, AKAP10,
PIWIL4, MST1R, CCDC117, MRPS18B, CTR9, REX1BD, NDRG1, NUDT16, RAP1B, ZNF460, NMNAT1, RLIG1, DYRK4, TYW5, GBF1, CENPC, CEP97, CYLD, HLA-DMA, CHCHD7, ZNF140, TIMM23B, TNS1, NDUFAF1, THEM4,
NDC1, PPP4C, TBC1D31, CEP83, DRC7, PXDC1, METTL1, ADAMTS17, CCDC122, ATF7, EIF2B4, DDA1, NMRAL1, INTS3, MYL6B, TAF15, USP40, CLUL1, GUK1, PRIM1, TRAPPC6B, TNFRSF8, AUP1, SRSF5, UBR5,
SLC41A3, FBXO7, PRR4, PLCXD1, AKIP1, MAML1, PACSIN2, POLR2K, NCBP2AS2, HELB, PAFAH1B2, ODAD4, EIF2B5, MCEE, JPT2, SKA3, ZKSCAN8, FKRP, WDR53, MICOS10-NBL1, CCDC6, AKTIP, ZBTB21, MED16, SDAD1,
ZDHHC7, RIOX1, FBXL14, MRPL34, DLL4, OTUD3, MMD, C6orf52, BCDIN3D, TASOR, ZNF551, ATP5MC1, TMEM126A, CELF1, LRGUK, RABAC1, GCNT1, EXD3, COPRS, RHOB, TLE6, TAF6, HIRIP3, KDM7A, SP3,
CDC20, FUNDC1, OSER1, SERPINB8, HERC4, PIKFYVE, SECTM1, MRPL57, NCBP1, MPZL2, SMIM15, PFDN4, ALG3, IL6R, ZBTB41, SLC17A2, PRIM2, SP100, NDUFS1, RPP14, CDK1, MEX3D, ZNF286B, ZFC3H1, TET3,
HTATSF1, FBXO42, SLC50A1, SEC14L2, SVIP, UBXN7, ANKRD13D, GAN, CA11, CCL15-CCL14, NDUFS7, TIGD2, UBQLN4, ZHX1-C8orf76, TFPI, GART, DHX36, ITGA7, ZNF385A, NR1D1, FAM151B, MRPL47, SNRNP27, NDUFAF8, CNTNAP5,
BRIP1, SYNDIG1L, CREBBP, SPON2, PGP, AGO2, ZGRF1, PPCS, ALG2, USP32, DNAAF10, TAF7, FOXL1, TRMT1L, TP53, SUDS3, BMS1, EIF2AK1, ERI3, THAP8, AKAP3, CRLF3, TEAD4, LPCAT3, B3GALT6,
SIAE, PMPCA, NDUFA5, MED15, INO80B-WBP1, UBE2J2, USP36, SGO2, TTK, NAA38, SRP72, IL17RA, WHR1, MRPL28, MDN1, HOOK2, FZR1, CD55, MSANTD1, ZNF37A, DEFB121, ARHGAP4, VPS51, TENT4A, ZNF236,
FKTN, CDC14A, CDC6, SBDS, TRAPPC1, SMIM29, SMIM12, SERPINA12, ST13, ZNF582, CIMIP6, SPPL3, COPG2, TTPAL, EDRF1, WDR89, DNAJC1, CCDC148, SDHD, POLI, BMF, TMEM9B, UFC1, CDON, POGLUT2,
PEX12, HPX, FLYWCH1, ZNF699, HTR7, RPS10-NUDT3, COPS2, ZNF175, AHSA2P, PFN2, KLLN, NHLRC4, OSTM1, DDX51, PRKRIP1, TDRD10, CAMSAP3, POLR3GL, NAMPT, P2RY6, ZFAND6, RAB37, RAP1GAP, ALG11, LOX,
PLEKHG3, SMARCC2, MCM3AP, CYTH2, ZNF621, RPUSD1, TMEM105, TARS1, MTMR9, RAN, PROX1, BCL6B, KDM6B, DOCK8, CUTC, ZNF202, RO60, MTHFD1, SMIM14, MEAF6, GATAD2B, SEC22B, TRIM4, FMNL1, SHBG,
NDRG2, MAP2K1, HSDL2, AARS1, NR1H2, C11orf68, NEK10, BBC3, SEMA3B, WWP2, KIAA0319L, ZMYND12, ATP5MG, UNC50, SEMA4B, UBB, SPAG7, ADCY7, ANXA11, CAP1, IBTK, CAGE1, SCLY, TAX1BP1, FARSA,
SP140L, RTEL1-TNFRSF6B, LONRF3, SPG11, B4GALNT1, KRTDAP, MTLN, S100A14, KIFC1, PXT1, EIF4A1, LYZ, TASP1, RINT1, INHA, FAM177A1, AVPI1, TSPOAP1, MANSC1, TADA3, WDR55, IGF2BP3, SACK1D, NRDE2, ALG13,
ZCCHC8, CYREN, MORC2, AKT2, HNRNPM, NAA40, RABL3, TBCB, POGK, APOBEC3B, MYO9A, NOL3, MYO1B, CCNL2, SLC25A23, CLN6, ARFIP2, SIVA1, APOO, LRP6, SLC35D2, RGN, THOC5, HCFC1, SYS1,
LDHA, SEPTIN2, ENTPD7, TPST1, RPL7L1, SERF2, ATR, NUS1, CREBL2, ACSL6, TRAFD1, ABI2, MTMR11, SSR2, SPOUT1, NAP1L1, RPP40, MCM4, PRR7, FAM8A1, MDH2, EHD2, AHDC1, MYSM1, NARS1,
ZNF189, GATM, TIMM9, FH, KLHL42, ASPSCR1, CDH23, GMPPA, C8G, FAM13B, ZNF432, SYBU, MYO1E, GLE1, SKI, ETF1, DNAJB4, TMED5, PGAP2, VPS72, RPS9, NRBF2, SEPSECS, THOC3, SLC6A4,
CYP2E1, LEMD3, MPZL3, MERTK, VNN3P, MAD2L1BP, DGCR8, PYM1, ZNF23, NUBPL, SUGP2, ATF6B, ATMIN, GATD1, C12orf57, TIMM8B, XKR9, FEZF1, FBXL5, NUCLEOLIN, EXT1, CFAP126, KDM1A, PTPRG, KLHL18,
RAB3C, NEMP1, SEC22C, CACTIN, CFAP184, SAR1B, RNF128, TPP1, TRIT1, CFAP99, LIMK2, PRPF8, MIEF2, UBXN11, ZNF629, YPEL2, MFSD11, TBP, PGM2, KIF4A, MFSD1, ANKRD2, ARFIP1, C4BPA, SLC19A2,
DDIAS, BSX, UBE2Z, PABPC1L, ZFHX2, SMARCAL1, CPD, RBM45, DYRK1A, PHOSPHO2, DECR2, WHAMM, YWHAE, GEMIN8, ZFP64, SNX24, PUS10, SLC22A23, RPS28, ITPR3, RPP38, LMTK2, CDC42BPG, USP6NL, PCK2,
PGAM5, TTC19, DNA2, TRAPPC13, DHX34, LRRC59, RARA, FOXA2, ACTR3B, PDE6D, ESR2, EXOC2, FNDC3A, RNF208, LRRC37B, SEC63, COPA, MRPL54, ZNF425, MTFR1L, CSTF2T, LNPK, RNF13, LYPLA1, ASL,
LRWD1, BCKDK, OAS3, UBN1, CEP350, ZBTB20, CLOCK, ENC1, H4C1, TIMM21, RFC5, COMMD5, NEURL3, GDPD2, CTDNEP1, ABCC10, DR1, TRIP11, UQCC1, FANCD2, PATZ1, FBXL9P, CLCN6, ZNF589, MRPL45,
MID1IP1, EXOG, NUP214, MATCAP1, AK6, RMDN2, PIH1D2, MEI1, TAF1C, FMN1, SPATA20, TSEN15, KLC2, SLC25A39, SLC25A13, MKRN1, HPRT1, GIPC1, SRSF4, ASTN2, NKAPD1, NSL1, EIF3J, SMAD7, ALYREF,
SENP2, NOP56, AP3B1, CIB4, TOMM22, DNAJC11, ALOXE3, ZSCAN12, PNPLA7, GRM2, EIF2S2, RNF214, REG4, AGBL3, LIMS2, BANP, KITLG, NPW, CALML4, MAP2K3, PRLR, ZNF511, AOPEP, UBN2, PRICKLE4,
BRD8, DCDC2, CLK2, RAB3D, UFL1, VPS37A, RORC, TMEM220, SDSL, COA1, UBE2V2, PLXNB1, RECQL4, TENT2, PRMT2IP, MRPL42, GPHN, PGBD2, SERPINA5, ZNF419, WDR54, WTAP, NBEA, BUB1B, TANGO2,
PMF1, AP3S1, PIGF, RAVER2, CBL, ACOX3, RNPEP, AIDA, CAD, S100A2, WIPI1, TMEM82, PBRM1, CFAP53, ANKRD49, SF3A2, TXNDC16, MRPS31, NXF1, ARMH4, MUC1, MOCS2, SLF2, SYN1, AAAS,
MRPL3, GTSE1, NTMT1, OTUB1, YTHDC1, SPRTN, ATF7IP2, SRSF7, ZSCAN9, MSANTD3, IL17F, SUPT5H, CCN2, ST6GALNAC2, ZDHHC24, CYP2W1, PDE12, CHTF18, CCDC18, TRAF2, ANKRD23, KNTC1, CD300LG, IFT22, WRAP53,
RB1CC1, YJU2B, CLPP, COL9A3, SAFB, SERPINB9, CHPF2, CALCOCO1, MZT2A, ADGRF3, GLTPD2, SLC25A28, CRKL, LTO1, ABCA5, ITGA2, TPX2, UQCC6, LHX3, NKRF, RP9, COQ3, SERPINB1, TNFSF4, MRPL52,
STARD3, ZHX1, COQ8B, CENPP, NDUFAB1, BCL6, ASH1L, SRRT, ERCC1, MUL1, ITPRIPL2, ETFRF1, NDUFAF7, SNTG1, ALPK1, REV3L, RNMT, PLPBP, ATM, HDAC1, ARSK, XPO1, HMGXB3, TMEM131L, FBXW7,
ODC1, TRMT10A, RNF34, USP53, HYCC1, PPP1R3B, PLEK2, ZCCHC9, BAZ2B, CNOT11, TRIM8, CALD1, C1GALT1C1, DYNLRB2, TRMT61A, WDR33, KBTBD7, ZNF44, NPHP4, MCMBP, NFE2L1, TPT1, ABHD11, UBOX5, ORC1,
RASSF3, HNRNPA1, CENPF, NR2C1, ACADS, THAP7, DPH1, NHSL1, CNIH1, DPM1, AFTPH, ZSWIM5, CARD8, ZNF83, PRDX2, MRPL38, DENND1C, RHOJ, ZFAND4, MARCHF10, SSTR5, TFEB, RNF11, SLC39A4, SHFL,
CHFR, RELL1, HOMEZ, PLEKHA3, KCTD18, MIS18BP1, RRAGC, PTPN23, RRP8, RSRC1, PARP16, TUFT1, ERH, MAP4K2, PIGM, PRICKLE1, NR2C2AP, UBE3A, MARCHF6, ERBB2, UGT2B4, ACTMAP, MRPS10, MRPS21, ZCRB1,
ANKRD39, SMOC1, BAP18, TMEM86B, KATNAL1, HSPA6, SCAF4, DNAAF9, DDX55, GNMT, SLC25A11, SRRM3, ZNF580, CDPF1, BLTP2, YBX1, KLHDC7A, SPAG5, KIF27, AK7, RALGPS2, PSMD13, MRPL14, BBS10, CAAP1,
ATP6V0D1, RAB17, SLC35H1, TTC31, CA13, BKGD, EFHB, FCHO2, NPM1, MAD1L1, NDUFA9, GTF2I, QRICH1, NANP, BIRC2, LDB1, MTPN, MYO7A, SLC66A3, VKORC1, TLR6, MED28, FICD, NCOA1, WDR70,
HSD17B12, RPL18, ADGRG6, CREB3, F11R, NDUFC2, IRF2BPL, ZMAT2, SHROOM1, GORASP1, RPS6KA4, PIGS, C19orf53, ARL14EP, PPP5D1P, RGS5, SORT1, TCEANC2, SCGN, BCLAF1, UBE2N, PIGBOS1, LRP10, PITPNC1, ATN1,
NKAIN4, CRYM, RPF1, FBXO28, ATF5, PSMC2, DGAT2, TRAPPC9, TERF2IP, KDF1, MROH8, LRG1, CLK4, C5orf52, UBE2F, FNDC3B, MED13, ZNF708, DCAF5, CLN5, PIGK, INTS2, MARK3, HMGN5, PDE9A,
RBFA, SERPINB6, TMA7, TRAPPC14, CHST10, NUP155, ZMPSTE24, ALG5, HJV, EID2B, YTHDF2, LTBR, USP1, ZMAT1, TRIM2, FASTKD4, PKDCC, FMO5, TMEM129, PREB, ADH5, SELENOP, NEDD1, CCNT2, MIER2,
RNF145, SPRED2, MED24, KAT7, TOGARAM1, PTPRS, SHCBP1, IL6ST, RGL2, SKIC3, LSM1, NICOL1, HSPD1, SPA17, ANXA4, RPS13, ATP6V0A2, TCEA2, ADSL, C14orf93, ERGIC2, PPP2R3B, ACTN3, ZFPM1, EIF3I,
DCUN1D1, LCMT2, APEH, SMIM35, FGL1, POLR2C, AQR, NIPAL3, SNAP29, VPS13D, VCF1, ZER1, MORN2, SPAST, ATP6V1D, RPL26, SAMD4B, UTP18, SACM1L, HADH, ZBTB3, DNAJC18, LTV1, LRRD1, RFC1,
ANKRD42, BPHL, NSMF, C5orf15, SLC8B1, CFAP61, G3BP2, CREM, COPZ1, SH2B1, FAAP20, FOXP1, CIMIP5, NEDD4L, ARMC7, NDUFS4, EGR1, RPS10, BDH2, EARS2, ERCC8, GLYR1, DHX8, HRG, UBAC1,
SLX4IP, ADRM1, CADPS, FRG1, SPAG1, LIN28B, COA8, FBXO44, CEP170B, TYW1B, SORBS3, CHKB-CPT1B, IL34, EXTL3, PROKR1, ICE1, DNAJA1, KATNB1, PPP4R3B, MED25, FAM174C, C2CD4A, ATG4B, ITGA2B, MBD1,
NOC4L, TMEM217, P3H1, NAT10, AKIRIN2, SWT1, STX18, FBXO30, ERMARD, PHB1, MAP3K13, TMEM177, RNF103, MYL12B, S100A11, PKIG, KANK2, YIPF4, UBE2B, PDRG1, BPGM, NCK1, BIN3, SMIM20, STAU1,
NOP9, RANBP6, DLL3, PCED1A, ENO3, NDUFA7, TSR1, DHDDS, DMAC2, DNAJC25
